Organism: Homo sapiens
Source: Harmonizome
Disease-gene interactions from manually curated literature

## Chondrocalcinosis 2
Genes: ANKH

## Dwarfism
A severe degree of short stature, more than -4 SD from the mean corrected for age and sex. (Human Phenotype Ontology, HP_0003510)
Genes: WNT4, TG, PLK4, HAPLN1, ORC1

## Retinitis Pigmentosa 2
Genes: RP2

## Hypoproteinemia, Hypercatabolic
Genes: B2M

## Nevus, Sebaceous of Jadassohn
Genes: KRAS, HRAS

## Retinitis Pigmentosa 3
Genes: RPGR

## Cafe-au-Lait Spots
Cafe-au-lait spots are hyperpigmented lesions that can vary in color from light brown to dark brown with smooth borders and having a size of 1.5 cm or more in adults and 0.5 cm or more in children. (Human Phenotype Ontology, HP_0000957)
Genes: SPRED1, PMS2, GNAS

## COCOON SYNDROME
Genes: CHUK

## Malnutrition
Genes: MTHFR, CBS, MTR

## Amaurosis hypertrichosis
Genes: CNNM4

## Acrocephalosyndactylia
A synostosis that results_in craniosynostosis and syndactyly. (Human Disease Ontology, DOID_12960)
Genes: TWIST1, FGFR2

## Retinoschisis
Genes: RS1

## Jervell-Lange Nielsen Syndrome
OMIM mapping confirmed by DO. [SN]. (Human Disease Ontology, DOID_2842)
Genes: KCNE1, KCNQ1

## Neuroaxonal Dystrophies
Genes: NAGA

## Retinitis Pigmentosa 13
Genes: PRPF8

## Dystonia 12
Rapid-onset dystonia-parkinsonism (RDP) is a very rare movement disorder, characterized by the abrupt onset of parkinsonism and dystonia, often triggered by physical or psychological stress. (Orphanet Rare Disease Ontology, Orphanet_71517)
Genes: ATP1A3

## Goldberg-Shprintzen megacolon syndrome
Genes: KIFBP

## Alopecia, Androgenetic, 2
Genes: AGA2

## Progeria
OMIM mapping confirmed by DO. [SN]. (Human Disease Ontology, DOID_3911)
Genes: LMNA, PYCR1, SPRTN, ZMPSTE24

## Craniocerebral Trauma
Genes: SERPINC1

## Ichthyosis follicularis atrichia photophobia syndrome
Genes: MBTPS2

## Retinitis
Genes: CRH

## RETINITIS PIGMENTOSA 55
Genes: ARL6

## Carney-Stratakis Syndrome
Genes: SDHC, SDHB, SDHD

## Enchondromatosis
Genes: PTPN11, IDH2, IDH1, PTH1R

## Nevus, Epidermal
Genes: FGFR3, PIK3CA

## Amish lethal microcephaly
Amish lethal microcephaly is a very rare syndrome characterized by extreme microcephaly and early death, within the first year. (Orphanet Rare Disease Ontology, Orphanet_99742)
Genes: SLC25A19

## Joint Instability
Genes: CHST14, COMP, ZNF469

## Hypercapnia
Abnormally elevated blood carbon dioxide (CO2) level. (Human Phenotype Ontology, HP_0012416)
Genes: NPPA, PDYN, OPRM1

## Opsoclonus-Myoclonus Syndrome
Opsoclonus myoclonus syndrome (OMS) is a rare pediatric brain inflammatory disease of paraneoplastic, parainfectious or idiopathic origin, characterized by opsoclonus, myoclonus, ataxia and behavioural and sleep disorders. (Orphanet Rare Disease Ontology, Orphanet_1183)
Genes: POMC


Collection: CTD Gene-Disease Associations
